STK33 (serine/threonine kinase 33)
Homo sapiens, KEA3, The Kinase Library library

Content: substrates predicted from peptide-array kinase motifs

Predicted substrates (808):
ANKS1A, CCDC8, NF2, TBC1D4, SLC6A4, ILK, CIITA, NFKB2, TRPC5, LMO7, GIGYF2, ZNF638, SHC1, RBM39, SH3BP4, SLK, NR2F6, RASGRP3, FCHSD2, SUPT16H, KIDINS220, RGPD3, PRR5, MYO1C, NBEAL1,
SUN2, KCTD15, GIT2, CDK17, GRIK1, ARPIN-AP3S2, BCLAF1, OSBPL11, POTEI, SF3B1, ZNF326, NHSL1, ITGA4, RAP1GAP2, CD6, NUDT5, ENAH, RIC3, PCP4, OGG1, ACIN1, NBEAL2, PHLDB2, ARHGAP15, PHLDB1,
ARL6IP4, NIN, HNRNPLL, LIN37, HECW1, F2R, ANXA11, TBC1D3, PEX1, MAPK8, MAP3K11, KCNAB1, CDK16, SETD1A, CLIP4, NDRG1, HAUS8, TSC2, ATOX1, RPS6KB2, ATIC, PRICKLE1, CMKLR1, GRAMD2B, CRTC2,
TP53, ADD1, PLEKHA1, PDXDC1, KRAS, ERRFI1, PHIP, MYH13, ANKRD33B, CHD1, ARHGAP11A, ARHGAP30, AKAP13, SYNPO2, DCLRE1C, LSR, PARP4, CDC42EP4, MASTL, SLC6A3, AHR, LMNA, SRSF9, MYH16, SRSF5,
MYO9B, TNFRSF1A, STXBP5, CENPA, PDE3A, PRPF38B, SOX7, HDAC7, NR1H4, ATRIP, TICRR, WDR37, ABL1, RRAD, BRCA1, TJP2, RGS18, F2RL1, CLK2, CEP170B, TBC1D10C, PUM1, NDRG2, RHBDF2, EGFR,
PELI1, SRL, CDR2L, KCNJ12, ST13, DOK3, PRP4K, NR1I3, IDH1, TRPM7, NSD2, TJP1, NHSL3, HNRNPUL2, EML3, PLEK, PAK1, KIF13B, USP35, FIGNL1, CEP170, NCF1, CASP3, PLEKHA3, BAG6,
PLEC, FGG, RASA3, EPHB1, ATP1A1, ARHGAP23, KCNQ5, TTF1, CASP9, PYGO2, PTPN5, IQGAP1, MAP7, RANBP2, EP300, MIDEAS, ZBTB44, MARS1, KMT2A, EIF2AK2, MKI67, CALD1, PDE12, USP6NL, MYCT1,
ESYT1, WNK1, UTP15, ADRA1A, EHD2, MTF2, PARVA, RIF1, WDR62, TOR4A, NOP56, SHROOM1, HNRNPA3, MYBPH, LIMCH1, TRIM28, PPIP5K2, FNBP1, SYNM, KCNAB2, HTT, P2RY2, SPEN, DLC1, RPTOR,
PAM, CLCN3, FAM53C, STK26, MTFR1L, TOPORS, FOXO1, STX4, PLCG2, RUFY1, KIF4A, PFN1, AGAP3, MYG1, PLEKHO1, SCAF11, DCLK2, ACTG2, PREX1, USP13, KDM1A, TACC1, CDCA5, CTNNB1, PPHLN1,
CDC25B, JRK, EDC3, RIPK2, BCL11B, ACTG1, CDK12, WDR13, SGTB, CDKN1A, ADRA2A, DGKG, LMOD1, PIP4K2B, PIGB, MYO1E, KSR1, EPB41, MSANTD4, PHF3, FAM53B, RBL2, MYH3, HNRNPL, TNS1,
ZNF622, BARD1, DOCK8, COL17A1, CAMSAP1, TRIM29, SRSF3, YIF1A, NLGN4X, VPS13B, GSK3A, NTHL1, BPTF, REEP4, PML, HID1, PRKD2, TCF20, ELF1, PTPN6, PACSIN2, PCM1, LTF, GJA1, RAB10,
ILDR1, MAFG, CAMK2G, EPS15L1, LARP1, GTF3C2, CPSF7, ABHD11, PKP2, MSX2, TNS2, CCT2, NIPBL, PAPSS2, CAVIN3, AEBP2, SV2A, PLA2G4A, DES, TPX2, ARPIN, HEXIM1, ZDHHC5, SLC16A7, BAIAP2L1,
SLC14A2, WIPF2, TRA2B, PALLD, SON, GANAB, IDH2, UBA6, CHERP, GAS2L1, RALA, SRSF8, MTMR10, SAMSN1, TRIM56, BSN, NEK7, SPN, SYBU, NDRG3, BRCA2, TBC1D14, GAREM1, GPRC5C, RELA,
FGF2, SMTNL2, TBC1D5, RMI1, VAV1, FMNL3, BATF, BLVRA, NUMB, CASKIN2, ANLN, ZNF318, RBM12B, PAK2, ARHGAP35, PDE4DIP, ERBB2, FXR2, GPATCH8, MCM2, NCF4, KCNJ1, H2AX, CACTIN, GNA15,
PRKD1, MYH6, SRSF2, ITPRID2, RAD51, PRICKLE2, CASR, RAF1, TAF2, ARHGAP45, RBM15B, ARVCF, BOD1L1, HDGFL2, SFPQ, PPP2R5C, MARK1, CDC42BPA, HDAC6, DDX3X, ZKSCAN1, RASSF1, CYTH3, FLNC, STK11,
NKTR, AKAP9, NR3C1, RSRC2, C3AR1, CPAP, HNRNPF, PPM1H, NOC2L, NLRP3, DNPEP, KCNJ16, LIMA1, BAG4, BUD23, KLHL25, RAD9A, SLIRP, KRT18, ZRANB1, NSRP1, PRM2, INO80C, CD1D, KRT6C,
PRRC2C, NUP93, PTPN13, KAZN, SPATA18, SUPT6H, EPB41L4B, SPECC1L, DMWD, MYH1, MAPK10, EIF4B, MARK2, ATG9A, PRKAA1, ABCG2, BAD, ARK2N, CACNG2, LMBR1, ARHGAP26, THSD1, RPN1, IRS1, CCDC88A,
BCCIP, MYO7B, SKI, RAPH1, HSD17B11, KCNIP3, TCF3, PLEKHA2, MYH4, RGS10, SLU7, POTEE, SRSF7, KCNH2, LRFN1, ACTB, DLG1, PHRF1, HNRNPK, KLF5, EIF4G1, ZFC3H1, PPP1R8, SF1, MOB1A,
MYBPC2, TRPC6, MYH2, PA2G4, DGKZ, IRF2BP2, ADRB2, PPP2R5D, MYO1F, PLCG1, NSMCE4A, MYH8, NOXO1, KIF20A, RBM8A, KCNK9, HRH1, PPFIA1, SNAI2, PPL, RBM27, DRD2, SCN5A, YTHDC1, ARGLU1,
RBM12, MIS18BP1, PARP12, EIF3G, PPIG, MYO18A, MTMR3, GPR15, S1PR1, CLK3, PTK2B, SRGAP2, PPIA, RACGAP1, PKD2, RALBP1, MAK16, PIP5K1C, HSP90B1, MISP3, COBLL1, UCKL1, LMBRD2, HIPK2, GPR39,
VIM, SNUPN, TKFC, ENO1, DSP, RPS28, PPARGC1A, KIF23, CAVIN4, ACTA1, PLD1, RAN, MYO3A, ATRX, PRPF40A, POTEJ, IRAG1, SLC18B1, MLPH, CLK4, H2BC3, PITPNA, PDCD6IP, POLD3, TBC1D1,
MARK3, RBM19, ROCK2, HELLS, STK39, WDR11, KAT7, PRM1, TRA2A, PEX16, CHRM1, PTK2, FRYL, VCP, RNF123, LHX3, SYNE4, KLF10, PPP2R5A, FRK, EMSY, SLC18A2, DEF6, NOP16, PLXNA1,
ITGB4, NCAPD3, FGD3, PTGDR2, IVNS1ABP, CLK1, NPAT, ACTC1, TWIST1, PDE3B, SRSF6, SH3BP2, CDC42EP1, PAK3, SLFN11, SLC20A2, NGDN, CCDC85C, RAB2B, MB, GNAQ, NUMA1, NCAPH, ORAI1, LLGL1,
GNAZ, RPL19, CYTH2, HNRNPUL1, DSN1, KIAA1671, ZNF609, ACTA2, PIP4K2C, ERBB4, DIAPH1, PRKCH, SRSF10, METAP1, IRF2BPL, SQSTM1, IKBKG, KMT2B, THOC2, PCYT1A, LRRK2, SPIRE1, SMARCB1, SRSF1, RBM26,
CLASP1, AKAP5, DAPP1, DNAJC2, MYL9, BLM, CLASP2, FNIP1, ZCCHC17, ITPR2, RGS13, PARD3, VDR, SMCHD1, CDK11B, TTN, INCENP, ARHGAP21, PARVB, CD5, FYRD1, PPFIBP1, DNTTIP1, LRRC8A, SRSF4,
PLEKHA6, CAMSAP2, PTPN23, TC2N, STT3B, PCF11, CDC25A, ABL2, NADK, PPIL4, TOGARAM1, MARVELD3, GOLGA4, MICAL1, INA, NELFE, ARHGEF26, MTCL1, PPP1R3G, SPAG9, ARAP3, SRF, POTEF, AAK1, ATP5F1A,
HASPIN, TP53RK, FLII, BRAF, MYBL2, TANC1, RHOBTB3, MAPK9, VRK1, EZHIP, SLC9A1, LIMK2, FMNL2, GCSAML, HSP90AB1, ANXA2, ARHGEF18, TMEM131L, NAV2, BMPER, DOCK7, ITPKB, KCNK12, MDC1, TNNI3,
HAX1, TMEM94, GJD2, PBK, RBM15, SRRM2, LYST, OSBPL10, DDX5, SPNS1, PLEKHN1, MAPK14, GSK3B, DUOX1, RAB2A, TTYH3, VTN, PRR14, SNW1, SPIN1, ATP8B1, HNRNPA2B1, RASA1, SVIL, EIF2AK3,
SYNPO, PPP1R10, ATP11A, ABHD15, SLC9A5, CDK13, TRPC3, PTDSS1, PDPK1, MTCL2, IFI16, RPS6, SYT6, IL2RA, KIF26B, ARHGAP22, ATF2, DAPK3, SLC4A4, PPP1R12A, ARHGEF40, TIRAP, NOP2, ZC3HAV1, PLEKHA5,
LLGL2, RSRC1, RCSD1, CDCA2, PPP1R3E, NHERF1, APP, CHN2, BOP1, EPB41L4A, SLC4A1, PEAR1, PPP1R12C, MYH7, SLC7A14, TACC3, PRKD3, HOXA9, SNRK, PKP3, RBBP6, SNAP23, CPSF6, FAM47A, DBNL,
LRRC8B, EXPH5, ABCB1, BLTP2, DCX, CRTC3, SETD2, HUWE1, MYH9, UBE2O, KIF2C, TERF1, BRD1, FHOD1, UNC13D, DLG5, AHNAK, DOCK10, PTOV1, BTK, KRT6A, RAPGEF2, MAGI3, HDAC4, SACK1B,
NYAP2, KDR, DGAT1, ARHGAP19, PIMREG, SELL, SRRM1, DONSON, UTP14A, GNAI2, MKNK2, FXYD1, MBTD1, SOX9, TRPM2, SIPA1L3, FRMD4B, NEB, NKAP, LBR, MAPK13, PROSER2, MICALL1, JAK1, ZNRF1,
PASK, MPRIP, PPP2R5E, AKAP12, DGKD, RAB42, TRAPPC14, MLF2
